# positive regulation of membrane permeability

Organism: Rattus norvegicus
Source: Gene Ontology annotations
Aspect: biological process
Evidence codes: IEA electronic annotation; IMP mutant phenotype; ISO sequence orthology

Any process that activates or increases the frequency, rate or extent of the passage or uptake of molecules by a membrane.

Genes annotated directly (7):
- Mir142 (microRNA 142): acts upstream of, ISO
- Nrg1 (neuregulin 1): involved in, IMP PMID:30813222
- Erbb3 (erb-b2 receptor tyrosine kinase 3): involved in, IMP PMID:30813222
- Defa5 (defensin alpha 5): involved in, ISO
- Mylk3 (myosin light chain kinase 3): involved in, IEA; ISO
- Jam3 (junctional adhesion molecule 3): acts upstream of or within, ISO
- Erbb2 (erb-b2 receptor tyrosine kinase 2): involved in, IMP PMID:30813222

Further genes annotated to more specific terms (32):
Atf2, Atp5if1, Bax, Bcl2l11, Bid, Bloc1s2, Bnip3, Bnip3l, Bok, Eya2, Fxn, Gsk3a, Gsk3b, Hip1r, Hspa8, Laptm5, Lrrk2, Mir29a, Mir29b-3, Mir29b1, Mir29b2, Ppif, Rhot1, Rhot2, Rnf135,
Siva1, Slc9a1, Spg7, Stpg1, Tp53, Vdac2, Zfp13

Identifier: GO:1905710
Parent terms: is a regulation of membrane permeability
Child terms with annotated genes: positive regulation of mitochondrial membrane permeability (30); positive regulation of lysosomal membrane permeability (2)
